Organism: Homo sapiens
Source: GeneSigDB
Tissue: Kidney
Study organism: Human
Platform: Clontech_Atlas_13K
Source paper: PMID 14996721, Table1a1

Genes (12):
TGFBI, VCAN, FN1, CENPF, CKS1B, ITGA3, SERPINE1, HMGA1, TUBA1B, ITGB8, VIM, FOSL1

Signature: Kidney_Struckmann04_12genes
Table 1a Genes increased in cRCC cell lines identified by cDNA array analysis
